# Familial meningioma

Organism: Homo sapiens
Source: DisGeNET, curated associations
Class: Neoplastic Process

Associated genes (6):
- NF2 (NF2, moesin-ezrin-radixin like (MERLIN) tumor suppressor): score 0.31; CTD; 0 papers
- MN1 (MN1 proto-oncogene, transcriptional regulator): score 0.30; CTD; 0 papers
- PDGFB (platelet derived growth factor subunit B): score 0.30; CTD; 0 papers
- PTEN (phosphatase and tensin homolog): score 0.30; CTD; 0 papers
- SMARCE1 (SWI/SNF related BAF chromatin remodeling complex subunit E1): score 0.30; CTD; 1 papers
- SUFU (SUFU negative regulator of hedgehog signaling): score 0.30; CTD; 0 papers

UMLS: C1333989
